# ASPARAGINE

Organism: Homo sapiens
Source: Probes & Drugs

Targets (6):
- ASRGL1 (asparaginase and isoaspartyl peptidase 1): substrate
- SLC1A5 (solute carrier family 1 member 5): cellular pActivity 4.24
- SLC38A1 (solute carrier family 38 member 1): inhibitor
- SLC38A2 (solute carrier family 38 member 2): inhibitor
- SLC38A3 (solute carrier family 38 member 3): inhibitor
- SLC38A4 (solute carrier family 38 member 4): inhibitor
